# RAVER1

Organism: Homo sapiens
Source: miEAA, miRTarBase mature

microRNAs (5):
- hsa-miR-193b-3p
- hsa-miR-361-5p
- hsa-miR-92a-3p
- hsa-miR-124-3p
- hsa-let-7a-5p
